Organism: Aspergillus nidulans FGSC A4
Source: Gene Ontology annotations
Aspect: biological process
Evidence codes: IEA electronic annotation

Genes annotated directly (1):
- ANIA_03190 (uncharacterized protein): involved in, IEA

GO term: positive regulation of endoplasmic reticulum tubular network organization
Any process that activates or increases the frequency, rate or extent of endoplasmic reticulum tubular network organization.
Identifier: GO:1903373
Synonyms: positive regulation of endoplasmic reticulum tubular network organisation; positive regulation of ER tubular network organisation; positive regulation of ER tubular network organization; up regulation of endoplasmic reticulum tubular network organisation; up regulation of endoplasmic reticulum tubular network organization; up regulation of ER tubular network organisation
Parent terms: is a positive regulation of organelle organization; is a regulation of endoplasmic reticulum tubular network organization
Regulates: positively regulates endoplasmic reticulum tubular network organization
